# PMC7668098-pnas.2011884117.sd12.xlsx-downregulated DE genes-Glu And GABA Hu-down-DE Genes

Organism: Homo sapiens
Source: Enrichr library Rummagene signatures
Set type: gene sets mined from supplementary tables of open-access papers
Resource: https://rummagene.com/

Labelled down (101):
- RNF38 (ring finger protein 38)
- ATXN7L3B (ataxin 7 like 3B)
- CLIP1 (CAP-Gly domain containing linker protein 1)
- GDPD1 (glycerophosphodiester phosphodiesterase domain containing 1)
- CCSAP (centriole, cilia and spindle associated protein)
- MVB12B (multivesicular body subunit 12B)
- ST18 (ST18 C2H2C-type zinc finger transcription factor)
- BCL2L11 (BCL2 like 11)
- DUSP16 (dual specificity phosphatase 16)
- ANXA5 (annexin A5)
- SPARC (secreted protein acidic and cysteine rich)
- GET1 (guided entry of tail-anchored proteins factor 1)
- ADSS1 (adenylosuccinate synthase 1)
- COL14A1 (collagen type XIV alpha 1 chain)
- TEF (TEF transcription factor, PAR bZIP family member)
- MMP21 (matrix metallopeptidase 21)
- SRR (serine racemase)
- MCUB (mitochondrial calcium uniporter dominant negative subunit beta)
- RSPH10B (radial spoke head 10 homolog B)
- PTMA (prothymosin alpha)
- MYCBPAP (MYCBP associated protein)
- NDUFB2 (NADH:ubiquinone oxidoreductase subunit B2)
- OPALIN (oligodendrocytic myelin paranodal and inner loop protein)
- ZNF566 (zinc finger protein 566)
- RGS22 (regulator of G protein signaling 22)
- PLCG2 (phospholipase C gamma 2)
- SCUBE1 (signal peptide, CUB domain and EGF like domain containing 1)
- MAP3K19 (mitogen-activated protein kinase kinase kinase 19)
- HEG1 (heart development protein with EGF like domains 1)
- OAS3 (2'-5'-oligoadenylate synthetase 3)
- PLA2G4B (phospholipase A2 group IVB)
- AKAP5 (A-kinase anchoring protein 5)
- TAFA1 (TAFA chemokine like family member 1)
- ELOVL2 (ELOVL fatty acid elongase 2)
- PLEKHM3 (pleckstrin homology domain containing M3)
- NET1 (neuroepithelial cell transforming 1)
- HS6ST3 (heparan sulfate 6-O-sulfotransferase 3)
- DRC7 (dynein regulatory complex subunit 7)
- PREX1 (phosphatidylinositol-3,4,5-trisphosphate dependent Rac exchange factor 1)
- ENPP2 (ectonucleotide pyrophosphatase/phosphodiesterase 2)
- CASP6 (caspase 6)
- BMP4 (bone morphogenetic protein 4)
- BPIFC (BPI fold containing family C)
- SMIM13 (small integral membrane protein 13)
- NRG4 (neuregulin 4)
- UBE2L3 (ubiquitin conjugating enzyme E2 L3)
- UBE2Q2 (ubiquitin conjugating enzyme E2 Q2)
- TXN2 (thioredoxin 2)
- PNPLA3 (patatin like domain 3, 1-acylglycerol-3-phosphate O-acyltransferase)
- GPC4 (glypican 4)
- ATF2 (activating transcription factor 2)
- SOSTDC1 (sclerostin domain containing 1)
- FAM170A (family with sequence similarity 170 member A)
- S100A1 (S100 calcium binding protein A1)
- TDRD12 (tudor domain containing 12)
- SERPINB1 (serpin family B member 1)
- KLHL40 (kelch like family member 40)
- SLITRK5 (SLIT and NTRK like family member 5)
- SAMSN1 (SAM domain, SH3 domain and nuclear localization signals 1)
- MLLT11 (MLLT11 transcription factor 7 cofactor)
- MT-CYB (mitochondrially encoded cytochrome b)
- KCNN3 (potassium calcium-activated channel subfamily N member 3)
- POU3F3 (POU class 3 homeobox 3)
- GLT1D1 (glycosyltransferase 1 domain containing 1)
- PLCXD2 (phosphatidylinositol specific phospholipase C X domain containing 2)
- RHOB (ras homolog family member B)
- PTEN (phosphatase and tensin homolog)
- CISD1 (CDGSH iron sulfur domain 1)
- DNAI3 (dynein axonemal intermediate chain 3)
- DRC1 (dynein regulatory complex subunit 1)
- PARP4 (poly(ADP-ribose) polymerase family member 4)
- YAF2 (YY1 associated factor 2)
- HPN (hepsin)
- RCVRN (recoverin)
- LAMB3 (laminin subunit beta 3)
- SLFNL1 (schlafen like 1)
- GMPR (guanosine monophosphate reductase)
- CCL4 (C-C motif chemokine ligand 4)
- OPLAH (5-oxoprolinase, ATP-hydrolysing)
- EEF1AKMT1 (EEF1A lysine methyltransferase 1)
- SENP3 (SUMO specific peptidase 3)
- SMAD9 (SMAD family member 9)
- TRMT10B (tRNA methyltransferase 10B)
- KIF7 (kinesin family member 7)
- RPL35A (ribosomal protein L35a)
- CCL4L1 (C-C motif chemokine ligand 4 like 1)
- CCDC181 (coiled-coil domain containing 181)
- SYDE2 (synapse defective Rho GTPase homolog 2)
- HNRNPA0 (heterogeneous nuclear ribonucleoprotein A0)
- NDUFA1 (NADH:ubiquinone oxidoreductase subunit A1)
- BTF3L4 (basic transcription factor 3 like 4)
- PLIN1 (perilipin 1)
- UBE2L5 (ubiquitin conjugating enzyme E2 L5)
- ZWINT (ZW10 interacting kinetochore protein)
- MPC2 (mitochondrial pyruvate carrier 2)
- CCL4L2 (C-C motif chemokine ligand 4 like 2)
- RSPH10B2 (radial spoke head 10 homolog B2)
- WDR3 (WD repeat domain 3)
- JMJD7-PLA2G4B (JMJD7-PLA2G4B readthrough)
- ZDHHC1 (zDHHC palmitoyltransferase 1)
- SRL (sarcalumenin)

Study: PMC7668098
